# PC(18:0/18:0)

Organism: Homo sapiens
Source: Harmonizome dataset HMDB Metabolites of Enzymes
Set type: metabolite
Association: protein-metabolite associations by manual literature curation
Measurement: association by literature curation

Genes (77):
ABCB4, APOA5, ARFGAP1, ATP10A, ATP10B, ATP10D, ATP11A, ATP11B, ATP11C, ATP8A1, ATP8A2, ATP8B1, ATP8B2, ATP8B3, ATP8B4, ATP9A, BDH1, CEPT1, CHKA, CHPT1, CLC, LCAT, LPCAT1, LPCAT2, LPCAT3,
LRAT, LYPLA1, LYPLA2, MOGAT2, PCTP, PCYT1A, PCYT1B, PEBP1, PEBP4, PEMT, PITPNA, PITPNB, PITPNM1, PITPNM2, PITPNM3, PLA2G10, PLA2G12A, PLA2G12B, PLA2G15, PLA2G1B, PLA2G2A, PLA2G2C, PLA2G2D, PLA2G2E, PLA2G2F,
PLA2G3, PLA2G4A, PLA2G4B, PLA2G4C, PLA2G4D, PLA2G4E, PLA2G4F, PLA2G5, PLA2G6, PLB1, PLCD3, PLD1, PLD2, PLD3, PLD4, PLD6, PLSCR1, PLSCR2, PLSCR3, PLSCR4, PLSCR5, PLTP, PNPLA6, PTDSS1, SCGB1A1,
SGMS1, SGMS2

Link: http://www.hmdb.ca/metabolites/HMDB08036
